Relations of Homo sapiens KLK13 in MSigDB transcription factor motif sets, through Pathway Commons

KLK13 has its expression controlled by HNF1A; ITGAL; KLF12; MAZ; NR1H4; PAX4; PITX2; PRRX2; REPIN1; SP1; SPI1; SREBF1; TCF12; TFAP4; VDR; VSX1.